Disease: Serum chloride level decreased (finding)
Species: Homo sapiens
Database: DisGeNET, all sources
UMLS: C0595901
Class: Finding

Score 0.1 to 0.3 (7):
CLCNKA, CLCNKB, SLC26A3, KCNJ1, SLC12A1, BSND, MAGED2
